EIF2AK2
Homo sapiens, miEAA, miRTarBase mature

microRNAs (46):
hsa-miR-124-3p, hsa-miR-1252-3p, hsa-miR-15b-5p, hsa-miR-202-5p, hsa-miR-298, hsa-miR-3127-3p, hsa-miR-34b-3p, hsa-miR-3606-3p, hsa-miR-3614-5p, hsa-miR-3646, hsa-miR-3664-3p, hsa-miR-375-3p, hsa-miR-3929, hsa-miR-4282, hsa-miR-4433a-3p, hsa-miR-4478, hsa-miR-4649-3p, hsa-miR-4652-3p, hsa-miR-4695-5p, hsa-miR-4698, hsa-miR-4722-5p, hsa-miR-4743-3p, hsa-miR-4762-5p, hsa-miR-4768-3p, hsa-miR-4769-3p,
hsa-miR-485-5p, hsa-miR-495-5p, hsa-miR-510-5p, hsa-miR-513a-3p, hsa-miR-513c-3p, hsa-miR-5196-3p, hsa-miR-5586-5p, hsa-miR-574-5p, hsa-miR-6500-3p, hsa-miR-665, hsa-miR-6756-3p, hsa-miR-6808-5p, hsa-miR-6832-3p, hsa-miR-6867-5p, hsa-miR-6884-5p, hsa-miR-6893-5p, hsa-miR-7158-5p, hsa-miR-7160-5p, hsa-miR-8063, hsa-miR-877-5p, hsa-miR-940
